Organism: Homo sapiens
Source: Harmonizome dataset GO Biological Process Annotations
Set type: biological process
Association: gene-biological process associations from curated gene annotations
Measurement: association by literature curation

Genes (1):
RYR2

Gene list: positive regulation of ryanodine-sensitive calcium-release channel activity by adrenergic receptor signaling pathway involved in positive regulation of cardiac muscle contraction
An adrenergic receptor signaling pathway that contributes to an increase in frequency or rate of cardiac muscle contraction through phosphorylation and enhancement of the ryanodine receptor, a calcium-activated calcium-release channel found in the membrane of the sarcoplasmic reticulum. An adrenergic receptor-activated adenylate cyclase generates cAMP. cAMP then activates the cAMP-dependent protein kinase A (PKA), which phosphorylates the ryanodine receptor (RyR). PKA-phosphorylation of RyR enhances channel activity by sensitizing the channel to cytosolic calcium. Cytosolic calcium stimulates contractile proteins to promote muscle contraction. (Gene Ontology, GO_0086094)
Link: http://amigo.geneontology.org/amigo/term/GO:0086094
